Disease: gastric dilatation
Species: Rattus norvegicus
Database: Rat Genome Database disease ontology annotations
Description: Abnormal distention of the STOMACH due to accumulation of gastric contents that may reach 10 to 15 liters. Gastric dilatation may be the result of GASTRIC OUTLET OBSTRUCTION; ILEUS; GASTROPARESIS; or denervation.
Identifier: DOID:3229
Synonyms: Gastric Dilation; Stomach Dilatation; Stomach Dilation
Parent terms: is a stomach disease
Evidence codes: ISO sequence orthology

Genes annotated directly (3):
- Il6 (interleukin 6): ISO PMID:30249047
- Il10 (interleukin 10): ISO PMID:30249047
- Il1b (interleukin 1 beta): ISO PMID:30249047
